microRNA set: GO0000400 four way junction dna binding
Species: Rattus norvegicus
Database: miEAA, miRWalk GO mature

microRNAs (1):
rno-miR-132-3p
